NEVUS, EPIDERMAL (disorder)
Homo sapiens, DisGeNET, curated associations

UMLS: C0334082
Class: Disease or Syndrome

Associated genes (5):
- FGFR3 (fibroblast growth factor receptor 3): score 0.69; CTD, UNIPROT; 1 papers
- NRAS (NRAS proto-oncogene, GTPase): score 0.60; CTD, UNIPROT; 1 papers
- PIK3CA (phosphatidylinositol-4,5-bisphosphate 3-kinase catalytic subunit alpha): score 0.43; CTD; 0 papers
- HRAS (HRas proto-oncogene, GTPase): score 0.42; CTD; 0 papers
- KRAS (KRas proto-oncogene, GTPase): score 0.41; GENOMICS_ENGLAND; 0 papers
